# Central Nervous System Diseases

Organism: Homo sapiens
Source: Comparative Toxicogenomics Database

Therapeutic target genes (1):
- EPO (erythropoietin): PMID 15816862

Marker or mechanism genes (4):
- SOD2 (superoxide dismutase 2): PMID 10942521
- IDH2 (isocitrate dehydrogenase (NADP(+)) 2): PMID 27469509
- IL17A (interleukin 17A): PMID 19940258
- TARBP2 (TARBP2 subunit of RISC loading complex): PMID 25554729

Identifier: MESH:D002493
